Organism: Homo sapiens
Source: GenCC gene-disease validity submissions

Genes (1):
- HRG (histidine rich glycoprotein): moderate (autosomal dominant, ClinGen) PMID:6690483 PMID:8475479; strong (autosomal dominant, Genomics England PanelApp); limited (autosomal dominant, Labcorp Genetics (formerly Invitae)) PMID:9414276 PMID:10920255; strong (autosomal dominant, PanelApp Australia) PMID:8236132 PMID:11057869; 1 more

Disease: hereditary thrombophilia due to congenital histidine-rich (poly-L) glycoprotein deficiency
Identifier: MONDO:0013143
